Organism: Homo sapiens
Source: Probes & Drugs

Targets (8):
- ABCB1 (ATP binding cassette subfamily B member 1): biochemical pActivity 5.68; cellular pActivity 5.44
- ABCC1 (ATP binding cassette subfamily C member 1 (ABCC1 blood group)): cellular pActivity 6.95
- CHRM1 (cholinergic receptor muscarinic 1): biochemical pActivity 4.85
- CYP1A2 (cytochrome P450 family 1 subfamily A member 2): biochemical pActivity 4.75
- CYP3A4 (cytochrome P450 family 3 subfamily A member 4): biochemical pActivity 5.56
- LEF: biochemical pActivity 5.9
- MAPK1 (mitogen-activated protein kinase 1): biochemical pActivity 4.8
- TSHR (thyroid stimulating hormone receptor): biochemical pActivity 4.9

Compound: (S)-VERAPAMIL
